Set: PMC5731705-pone.0189664.s004.xlsx-DN Vs control-GO 0006928
Species: Homo sapiens
Database: Enrichr library Rummagene signatures
Study: PMC5731705
Set type: gene sets mined from supplementary tables of open-access papers
Resource: https://rummagene.com/

Labelled down (107):
ACE ACVRL1 ADCY3 ALCAM ANGPT1 APOD ARPC3 ASPM BDKRB1 BDNF BMP2 BOC BST2 CCL2 CCL7 CCN2 CCNYL1 CCNYL2 CCNYL3 CENPE CSPG4 CXCL1 CXCL2 CXCL3 CXCL5
CXCL6 CYP1B1 DDR1 DLGAP5 DPP4 DYNLRB1 ECM1 EDN1 EFNB1 EGR2 EPS8 FAP FAT1 FOXP1 GTSE1 HDAC9 HMOX1 HSPB1 ID1 IER2 IFITM1 IFITM3 IGFBP5 IL1B IL24
ITGA2 ITGA3 ITGA6 KANK1 KIF14 KIF18A KIF20A KIF20B KIT LDB1 LY6K MAPK8IP3 MATN2 MDK MEOX2 MET MIF MMP12 MMP14 MYLIP MYO18A NCAM1 NEXN NFIB NRG1
NRP2 NTN1 PDE4B PDGFD PDGFRB PLCG1 PLXNA3 PLXNB3 PLXNC1 PODN PTN RAC2 RGCC RHOB RIGI SEMA4B SEMA5A SERPINF1 SFRP1 SLC7A8 SLIT3 SPOCK1 SPON2 THBS4 TNFAIP6
TWIST1 TYRO3 UCHL1 UNC5B VEGFC WNT5A ZC3H12A
